# regulation of cytoplasmic translation

Organism: Homo sapiens
Source: Gene Ontology annotations
Aspect: biological process
Evidence codes: IDA direct assay; IMP mutant phenotype; ISS sequence or structural similarity

Any process that modulates the frequency, rate or extent of cytoplasmic translation.

Genes annotated directly (5):
- PRRC2B (proline rich coiled-coil 2B): involved in, IMP PMID:36869665; IMP PMID:41385325
- ZNF385A (zinc finger protein 385A): involved in, ISS
- PRRC2C (proline rich coiled-coil 2C): involved in, IMP PMID:36869665
- PRRC2A (proline rich coiled-coil 2A): involved in, IMP PMID:36869665
- DHX9 (DExH-box helicase 9): involved in, IDA PMID:28355180

Further genes annotated to more specific terms (45):
- AKT2 (AKT serine/threonine kinase 2)
- ALKBH3 (alkB homolog 3, alpha-ketoglutarate dependent dioxygenase)
- CNBP (CCHC-type zinc finger nucleic acid binding protein)
- CPEB1 (cytoplasmic polyadenylation element binding protein 1)
- CPEB2 (cytoplasmic polyadenylation element binding protein 2)
- CPEB3 (cytoplasmic polyadenylation element binding protein 3)
- CPEB4 (cytoplasmic polyadenylation element binding protein 4)
- CSDE1 (cold shock domain containing E1)
- DAP (death associated protein)
- DAPL1 (death associated protein like 1)
- DHX36 (DEAH-box helicase 36)
- EEF2 (eukaryotic translation elongation factor 2)
- EIF2AK2 (eukaryotic translation initiation factor 2 alpha kinase 2)
- EPRS1 (glutamyl-prolyl-tRNA synthetase 1)
- FMR1 (fragile X messenger ribonucleoprotein 1)
- GAPDH (glyceraldehyde-3-phosphate dehydrogenase)
- HABP4 (hyaluronan binding protein 4)
- HHEX (hematopoietically expressed homeobox)
- HNRNPD (heterogeneous nuclear ribonucleoprotein D)
- HNRNPU (heterogeneous nuclear ribonucleoprotein U)
- HTATIP2 (HIV-1 Tat interactive protein 2)
- IGF2BP1 (insulin like growth factor 2 mRNA binding protein 1)
- IMPACT (impact RWD domain protein)
- LIN28A (lin-28 RNA binding posttranscriptional regulator A)
- METTL3 (methyltransferase 3, N6-adenosine-methyltransferase complex catalytic subunit)
- MTOR (mechanistic target of rapamycin kinase)
- NCK1 (NCK adaptor protein 1)
- NMNAT2 (nicotinamide nucleotide adenylyltransferase 2)
- NPM1 (nucleophosmin 1)
- PABPC1 (poly(A) binding protein cytoplasmic 1)
- PAIP1 (poly(A) binding protein interacting protein 1)
- PARP16 (poly(ADP-ribose) polymerase family member 16)
- PIWIL2 (piwi like RNA-mediated gene silencing 2)
- PKM (pyruvate kinase M1/2)
- PKP1 (plakophilin 1)
- RBM24 (RNA binding motif protein 24)
- RPL13A (ribosomal protein L13a)
- SERBP1 (SERPINE1 mRNA binding protein 1)
- SH3BGRL (SH3 domain binding glutamate rich protein like)
- SYNCRIP (synaptotagmin binding cytoplasmic RNA interacting protein)
- UNK (unk zinc finger)
- YBX1 (Y-box binding protein 1)
- YBX3 (Y-box binding protein 3)
- YTHDF2 (YTH N6-methyladenosine RNA binding protein F2)
- ZCCHC13 (zinc finger CCHC-type containing 13)

Identifier: GO:2000765
Parent terms: is a regulation of translation
Regulates: regulates cytoplasmic translation
Child terms with annotated genes: regulation of cytoplasmic translational initiation (13); regulation of cytoplasmic translation in response to stress (1); negative regulation of cytoplasmic translation (16); positive regulation of cytoplasmic translation (19)
